Set: PMC6547541-13059 2019 1713 MOESM2 ESM.xlsx-PageRank DN-Unnamed 70
Species: Homo sapiens
Database: Enrichr library Rummagene signatures
Study: PMC6547541
Set type: gene sets mined from supplementary tables of open-access papers
Resource: https://rummagene.com/

Labelled down (52):
IRF7, ITGA6, MECP2, MED1, MNDA, NFKBIL1, NPAS2, NSD3, OVOL1, PDPK1, PDPK2P, PIM1, PLA2G1B, PROX1, PTK2B, PTPA, PTPN22, PYHIN1, RAF1, RALY, RBM14, RBM14-RBM4, RBX1, RNF25, RNF41,
RUVBL2, SALL2, SATB1, SAV1, SCRT2, SFPQ, SIRT6, SLC9A1, SMAD1, SNRPA, SSB, STAT1, SUPT5H, TADA3, THRAP3, TICAM1, TOP1, TRAF7, TRIB2, USP16, VARS2, XRCC6, YAP1, ZBTB7A, ZFP36,
ZNF362, ZNF768
